Organism: Caenorhabditis elegans
Source: WormBase development annotations

Genes expressed at this stage: WBPaper00040986 (72):
- nfyb-1 (Nuclear transcription factor Y subunit nfyb-1)
- nhr-171 (Nuclear receptor domain-containing protein)
- myrf-2 (Myelin regulatory factor homolog 2, N-terminal)
- pgp-3 (Multidrug resistance protein pgp-3)
- ceh-41 (Homeobox domain-containing protein)
- cnd-1 (Neurogenic differentiation factor 1)
- elt-1 (GATA-type domain-containing protein;Transcription factor elt-1)
- sup-37 (C2H2-type domain-containing protein)
- C25D7.10 (TPT domain-containing protein)
- glp-1 (glp-1/Notch intracellular domain)
- die-1 (C2H2-type domain-containing protein)
- C50F7.5 (Basic proline-rich protein)
- mnm-2 (Zinc finger protein mnm-2)
- F21D5.9 (C2H2-type domain-containing protein)
- dpy-31 (Zinc metalloproteinase dpy-31)
- alr-1 (Homeobox ARX homolog alr-1)
- elt-6 (Transcription factor elt-6)
- lin-26 (Transcription factor lin-26)
- lin-32 (Protein lin-32)
- B0310.2 (C2H2-type domain-containing protein;Putative zinc finger protein B0310.2)
- nhr-49 (NR LBD domain-containing protein;Nuclear hormone receptor family member nhr-49)
- tbx-11 (Putative T-box protein 11)
- lsy-27 (Zinc finger protein lsy-27)
- tbx-9 (T-box transcription factor tbx-9)
- ceh-43 (Homeobox domain-containing protein;Homeobox protein ceh-43)
- pros-1 (Homeobox protein prospero homolog 1)
- ges-1 (Gut esterase 1)
- tps-2 (Alpha,alpha-trehalose-phosphate synthase;Trehalose-6-phosphate phosphatase C-terminal domain-containing protein)
- nhr-23 (Nuclear hormone receptor family member nhr-23)
- unc-130 (Forkhead box protein unc-130)
- egl-5 (Homeobox protein egl-5)
- madf-10 (MADF domain-containing protein)
- ceh-16 (Homeobox protein engrailed-like ceh-16)
- dhhc-10 (Palmitoyltransferase)
- pbrm-1 (Bromo domain-containing protein;HMG box domain-containing protein)
- pha-4 (Defective pharyngeal development protein 4)
- ama-1 (DNA-directed RNA polymerase II subunit RPB1)
- R144.3 (C2H2-type domain-containing protein)
- moe-3 (CCCH-type zinc finger protein moe-3)
- zip-8 (bZIP transcription factor 8)
- vab-7 (Homeobox protein vab-7)
- rad-54.L2 (Helicase ARIP4;Helicase ATP-binding domain-containing protein)
- saeg-2 (Suppressor of activated egl-4 protein 2)
- tlp-1 (Zinc finger protein tlp-1)
- egl-27 (Egg-laying defective protein 27;GATA-type domain-containing protein)
- lin-11 (Protein lin-11)
- fkh-4 (Forkhead box protein fkh-4)
- ttx-3 (LIM/homeobox protein ttx-3)
- ceh-36 (Homeobox protein ceh-36)
- cdc-5L (Cell division cycle 5-like protein)
- F16B12.6 (DUF7747 domain-containing protein)
- nhr-25 (Nuclear hormone receptor family member nhr-25)
- pal-1 (Homeobox protein pal-1)
- nhr-69 (Nuclear hormone receptor family member nhr-69)
- ceh-32 (Homeobox protein ceh-32)
- eor-1 (C2H2-type domain-containing protein;Zinc finger protein)
- gadr-1 (pseudo)
- dsl-1 (Delta-like protein dsl-1)
- eef-1A.1 (Elongation factor 1-alpha)
- tbx-8 (T-box transcription factor tbx-8)
- cep-1 (Transcription factor cep-1)
- attf-4 (AT hook-containing protein attf-4)
- lin-39 (Homeobox protein lin-39)
- mab-5 (Homeobox protein mab-5)
- swsn-7 (ARID domain-containing protein;SWI/SNF chromatin remodeling complex subunit swsn-7)
- sma-9 (Transcription factor sma-9)
- ceh-21 (Homeobox protein ceh-21)
- mir-57 (ncRNA)
- T22C8.3 (C2H2-type domain-containing protein)
- sdz-28 (BTB domain-containing protein)
- rbm-26 (C3H1-type domain-containing protein;RRM domain-containing protein)
- nhr-68 (NR LBD domain-containing protein;Nuclear hormone receptor family member nhr-68)

Life stage: 296 min post first-cleavage Ce
The time period encompassing the 296th minute post first cleavage at 20 Centigrade with respect to Sulston's lineage tree.
Identifier: WBls:0000407
Parent terms: is a occurrent; is a C. elegans life stage occurring during enclosing embryo; part of enclosing embryo Ce
